# Adipose - Subcutaneous Male 30-39

Organism: Homo sapiens
Source: Enrichr library GTEx Tissues V8 2023
Set type: genes expressed above or below average in a tissue or tissue sample
Resource: https://gtexportal.org/home/

Up-regulated or higher (100):
- ACER2 (alkaline ceramidase 2)
- ACVR1C (activin A receptor type 1C)
- ADAMTS5 (ADAM metallopeptidase with thrombospondin type 1 motif 5)
- ADGRF5 (adhesion G protein-coupled receptor F5)
- ADGRL4 (adhesion G protein-coupled receptor L4)
- ADH1B (alcohol dehydrogenase 1B (class I), beta polypeptide)
- ADIPOQ (adiponectin, C1Q and collagen domain containing)
- ADRA2A (adrenoceptor alpha 2A)
- AFAP1L1 (actin filament associated protein 1 like 1)
- AGTR1 (angiotensin II receptor type 1)
- AIFM2 (AIF family member 2, ferroptosis suppressor)
- ANGPT4 (angiopoietin 4)
- APOL3 (apolipoprotein L3)
- APOLD1 (apolipoprotein L domain containing 1)
- AQP7 (aquaporin 7)
- ARHGAP20 (Rho GTPase activating protein 20)
- ARHGEF15 (Rho guanine nucleotide exchange factor 15)
- ATP8B4 (ATPase phospholipid transporting 8B4 (putative))
- AVPR2 (arginine vasopressin receptor 2)
- BMP6 (bone morphogenetic protein 6)
- C19orf12 (chromosome 19 open reading frame 12)
- CD300LG (CD300 molecule like family member g)
- CD34 (CD34 molecule)
- CD36 (CD36 molecule (CD36 blood group))
- CFD (complement factor D)
- CIDEA (cell death inducing DFFA like effector a)
- CIDEC (cell death inducing DFFA like effector c)
- CLEC3B (C-type lectin domain family 3 member B)
- COL5A3 (collagen type V alpha 3 chain)
- CPM (carboxypeptidase M)
- CYYR1 (cysteine and tyrosine rich 1)
- DOCK11 (dedicator of cytokinesis 11)
- EBF1 (EBF transcription factor 1)
- EBF3 (EBF transcription factor 3)
- ELMOD3 (ELMO domain containing 3)
- FABP4 (fatty acid binding protein 4)
- FAM124B (family with sequence similarity 124 member B)
- FGD5 (FYVE, RhoGEF and PH domain containing 5)
- FZD4 (frizzled class receptor 4)
- GALNT15 (polypeptide N-acetylgalactosaminyltransferase 15)
- GFRAL (GDNF family receptor alpha like)
- GHR (growth hormone receptor)
- GPD1 (glycerol-3-phosphate dehydrogenase 1)
- GPIHBP1 (glycosylphosphatidylinositol anchored high density lipoprotein binding protein 1)
- GPR146 (G protein-coupled receptor 146)
- GSN (gelsolin)
- HEBP2 (heme binding protein 2)
- HTR1F (5-hydroxytryptamine receptor 1F)
- INHBB (inhibin subunit beta B)
- ITGB1BP1 (integrin subunit beta 1 binding protein 1)
- ITIH5 (inter-alpha-trypsin inhibitor heavy chain 5)
- KCTD12 (potassium channel tetramerization domain containing 12)
- KLB (klotho beta)
- KRTAP13-4 (keratin associated protein 13-4)
- LEP (leptin)
- LHX6 (LIM homeobox 6)
- LIPE (lipase E, hormone sensitive type)
- LRRC8C (leucine rich repeat containing 8 VRAC subunit C)
- LVRN (laeverin)
- MAN1A1 (mannosidase alpha class 1A member 1)
- MEOX1 (mesenchyme homeobox 1)
- MMRN2 (multimerin 2)
- MOCS1 (molybdenum cofactor synthesis 1)
- NMT2 (N-myristoyltransferase 2)
- NXNL1 (nucleoredoxin like 1)
- OPN4 (opsin 4)
- PDE3B (phosphodiesterase 3B)
- PECAM1 (platelet and endothelial cell adhesion molecule 1)
- PLIN1 (perilipin 1)
- PLIN4 (perilipin 4)
- PLXNA4 (plexin A4)
- PNPLA2 (patatin like domain 2, triacylglycerol lipase)
- PPARG (peroxisome proliferator activated receptor gamma)
- PRKAR2B (protein kinase cAMP-dependent type II regulatory subunit beta)
- PTPRM (protein tyrosine phosphatase receptor type M)
- RAMP2 (receptor activity modifying protein 2)
- REM1 (RRAD and GEM like GTPase 1)
- RNF125 (ring finger protein 125)
- S1PR1 (sphingosine-1-phosphate receptor 1)
- SASH1 (SAM and SH3 domain containing 1)
- SEMA3G (semaphorin 3G)
- SIK2 (salt inducible kinase 2)
- SLC19A3 (solute carrier family 19 member 3)
- SMIM3 (small integral membrane protein 3)
- SRPX2 (sushi repeat containing protein X-linked 2)
- STAT5A (signal transducer and activator of transcription 5A)
- STEAP4 (STEAP4 metalloreductase)
- SYNE3 (spectrin repeat containing nuclear envelope family member 3)
- TACR1 (tachykinin receptor 1)
- TIE1 (tyrosine kinase with immunoglobulin like and EGF like domains 1)
- TIMP3 (TIMP metallopeptidase inhibitor 3)
- TIMP4 (TIMP metallopeptidase inhibitor 4)
- TLN2 (talin 2)
- TMEM132C (transmembrane protein 132C)
- USHBP1 (USH1 protein network component harmonin binding protein 1)
- UVRAG (UV radiation resistance associated)
- VKORC1L1 (vitamin K epoxide reductase complex subunit 1L1)
- VWF (von Willebrand factor)
- ZBED3 (zinc finger BED-type containing 3)
- ZNF366 (zinc finger protein 366)
